GO0000398 mrna splicing via spliceosome
Mus musculus, miEAA, miRWalk GO mature

microRNAs (8):
mmu-let-7b-5p, mmu-miR-136-5p, mmu-miR-15a-5p, mmu-miR-181a-5p, mmu-miR-223-3p, mmu-miR-30e-5p, mmu-miR-34b-5p, mmu-miR-362-5p
